# Lymphoid Hyperplasia

Organism: Homo sapiens
Source: Harmonizome dataset DisGeNET Gene-Disease Associations
Set type: disease
Association: gene-disease associations curated from genetic association studies
Measurement: genetic association by data aggregation from genome-wide association and other genetic association studies

overdevelopment or increased size, usually due to increased cell number, of lymphatic tissues (Mammalian Phenotype Ontology, MP_0000688)

Genes (37):
ACE ACSBG1 AICDA BAX BCL2 BCR CCL11 CCL18 CCL5 CSF2 CXCL10 CXCL13 GCSAM ICOS ICOSLG IFNG IGF1 IL10 IL17D IL27 IL27RA IL6ST JAK3 LAMC2 LRPPRC
MIP MYDGF PDLIM7 PTEN PTPRC RAPH1 SOX11 TCL1A TCL1B TP53 TXNIP TYMS

Link: https://www.disgenet.org/browser/0/1/0/C0333997
